mitochondrial tRNA threonylcarbamoyladenosine modification
Aspergillus nidulans FGSC A4, Gene Ontology annotations

The attachment of a carbonyl group and a threonine to the amino group of the adenine residue immediately 3' of the anticodon, in mitochondrial tRNAs that decode ANN codons (where N is any base).

Identifier: GO:0072670
Synonyms: mitochondrial tRNA t6A modification
Parent terms: is a tRNA threonylcarbamoyladenosine modification; is a mitochondrial tRNA modification
Aspect: biological process
Evidence codes: IBA biological aspect of ancestor

Genes annotated directly (1):
- ANIA_08780 (uncharacterized protein): involved in, IBA
